Set: Cytomegalovirus Infections
Species: Homo sapiens
Database: Harmonizome dataset CTD Gene-Disease Associations
Description: A Herpesviridae infectious disease that results_in infection in animals and humans, has_agent Cytomegalovirus, which is transmitted_by contact with the infected person's bodily fluids or transmitted_by sexual contact, or transmitted_by blood transfusions.. Infection with CYTOMEGALOVIRUS, characterized by enlarged cells bearing intranuclear inclusions. Infection may be in almost any organ, but the salivary glands are the most common site in children, as are the lungs in adults. (Experimental Factor Ontology, EFO_0001062)
Link: http://ctdbase.org/detail.go?type=disease&acc=MESH:D003586
Set type: disease
Association: gene-disease associations by manual literature curation
Measurement: association by literature curation

Genes (1):
STAT1
